microRNA set: Mfn2
Species: Mus musculus
Database: miEAA, NPInter mature

microRNAs (10):
mmu-miR-1198-5p, mmu-miR-134-5p, mmu-miR-214-3p, mmu-miR-27a-3p, mmu-miR-27b-3p, mmu-miR-421-3p, mmu-miR-709, mmu-miR-743b-3p, mmu-miR-761, mmu-miR-764-3p
